Transcription factor: ZIM2 (zinc finger imprinted 2)
Species: Homo sapiens
Database: ChEA3 tissue library, lung
Content: genes co-expressed with the factor in samples of this tissue

Co-expressed genes (300):
RPL17P45, CH17-128G5.1, PHB2P1, CKBP1, RP11-375N15.1, RP11-10I6.2, XXBAC-BPGBPG24O18.1, OR13Z3P, OR10Z1, PGAM1P13, PRPS1P1, MRGPRG, FAM149B1P1, ELOBP3, KRTAP10-3, MYF5, NTF6A, GUSBP8, RP11-499P1.1, FAM90A15, KNOP1P1, RP11-424I3.1, CTD-3233P19.7, RP11-568G20.2, OR4A16,
CTD-3051L14.14, RP11-228G3.1, SRIP1, RP11-267N12.2, KRT8P25, RP11-122C5.2, RP11-361A21.3, KRTAP9-4, OR4A6P, SOCS5P1, SPATA31A1, RP11-228O6.2, MOS, AC116050.1, CH507-254M2.4, PTF1A, OR9K2, CTC-360J11.7, SLC25A1P4, RP11-643G16.3, RP11-93M12.1, ZBED1P1, OR14I1, SOCS2P2, LRRC34P2,
FLYWCH1P1, TRIM51HP, NTF6G, GEMIN8P3, ZNF877P, OR5K3, TBC1D28, OR10J9P, OR10J3, ADAM7, FOXN3P1, HMGB3P5, NATP, OR51T1, CRISP1, OR1E2, OTOGL, ZSCAN5B, KRT128P, AKR1B1P6, NBPF21P, MESTP2, USP12PX, HSPE1P19, HMGB1P38,
MS4A13, RP11-618M23.1, CPNE6, CCT8L2, TBC1D3P1, PRDX4P1, OR4N3P, SPATA31E3P, FEM1AP3, C18orf63, RP11-429A20.2, RP11-529A4.12, AC005351.1, PNLIP, RP1-69B13.2, OR4D8P, RP11-321E2.2, RP1-172B20.6, RP13-52K8.1, RP11-115P21.1, CT47A12, AC090505.5, OR10D5P, GARIN5B, OR4B1,
CBLL2, OR1J2, HMGB3P18, RP11-144O23.8, COX11P1, RP11-111A24.2, SMIM21, USP17L22, RP11-163O19.16, LYZL1, IGLV3-32, RP11-48B3.2, OR6C6, HNF4GP1, FGFR3P5, ARL2BPP6, AC068042.1, GSTM5P1, KRT8P27, RFC3P1, SCML2P1, MTND4P25, RAD1P2, MRPS18BP2, AC118758.1,
DCDC2C, MROH4P, CETN1, THUMPD3P1, BRDTP1, FAM90A17, RP11-611O2.2, RP11-326K13.2, PDE4DIPP1, BTBD7P2, OR6C71P, CH17-38B12.4, FAM220CP, SIGLECL1, RP6-99M1.1, PRAMEF25, RP11-680E19.2, CTD-2119L1.1, ZNF729, RP11-166N6.1, RP11-174E22.2, MTND2P19, RP11-510I6.3, MS4A12, RP11-554D14.5,
PEG3, AMELX, RP11-432M8.4, POTEB3, KRT18P1, SRMP1, RP11-536C10.10, DNAJC19P8, CRYGB, PGAM1P3, CLEC2L, ZNF542P, IL9RP2, FAM166AP7, CTD-3018O17.6, RBMXL3, KRTAP11-1, RP11-402G3.6, PIGPP2, RP11-597A11.4, SLC7A15P, SRPK2P1, RP11-21C4.5, SNX18P4, OR52L2P,
KRTAP13-5P, SERPINA7, OR5AM1P, RP11-15H7.2, GULOP, USP17L17, RP11-284B18.3, SPANXN1, RP11-167P22.5, RP11-80F22.16, SMC1B, NANOS2, TAAR1, RP11-40H19.1, RP11-345K9.3, CADM2, PGGT1BP1, RP11-200A13.1, RP11-338L22.3, OR2U1P, RP11-429G17.2, CEACAM16, RP11-216M21.9, LRIT1, RP11-758G22.2,
REXO1L3P, NPM1P45, RP3-340H11.2, RP11-49K24.9, RP11-467L19.6, OR2J4P, YME1L1P1, RP3-433G13.1, OR4K16P, OR4A42P, OR4A47, MRPS17P3, RP11-1033H12.3, PLSCR5, RP13-225O21.5, MARVELD2, HNRNPA1P37, RP11-205A8.3, RP4-608O15.4, POM121L10P, CCDC34P1, AC007064.29, IFNL4, PHKG1P2, CTD-2325K12.1,
DBX2, PROKR1, RP11-498M14.1, PRDX3P3, TUBB4BP4, RP11-114N19.5, OR1X1P, FP325317.1, RP3-416J7.1, MGAT4D, MTND4P33, GS1-388B5.3, SPATA31E2P, KCNA6, RP11-146D12.5, ERC2, AC104651.3, RAD54L2, ZNF679, ZACNP1, RP11-385N17.3, RP11-632K20.7, AC114755.2, KRT17P2, VN1R32P,
MTCO1P52, ABCD1P3, OR51N1P, CTC-830E23.1, ZP4, OR9I1, HTR2A, UBE2Q2P10, RP11-45H22.1, AC063979.1, CDCP2, RPL35AP22, PF4V1, SPATA31D5P, MTND4P4, TIFAB, FTLP18, DEFB132, THRB, AGBL5, AP1S2P1, SLC9A3P1, HMGN2P13, RP5-1121H13.1, BUD31P1,
MAGEB6B, RP13-228J13.9, DEFB108C, RP11-478B11.2, KRTAP21-4P, THEM5, MTND4P31, CTD-2265D6.2, DEFB119, KRT43P, CTD-2007F2.1, VTA1P1, AP000350.7, RP11-457D20.2, HMGB3P12, CTB-14A14.1, AC005102.1, RP11-440D17.2, ARF4P3, RP11-169E6.3, OR5AR1, NEUROD1, MLH3, ZNF479, RP11-139G7.1
